Organism: Homo sapiens
Source: Probes & Drugs

Targets (5):
- ALDH1A1 (aldehyde dehydrogenase 1 family member A1): biochemical pActivity 5.0
- AMPC: biochemical pActivity 5.75
- GAA (alpha glucosidase): biochemical pActivity 5.15
- LMNA (lamin A/C): biochemical pActivity 4.45
- TSHR (thyroid stimulating hormone receptor): biochemical pActivity 4.4

Compound: WAY-645098
